Transcription factor: GATA5 (GATA binding protein 5)
Species: Homo sapiens
Database: ChEA3 tissue library, prostate
Content: genes co-expressed with the factor in samples of this tissue

Co-expressed genes (300):
SSTR3, FATE1, PRM2, PRM1, NR5A1, DEFB119, DEFB123, NXF3, MAGEB1, H2BC1, TRPC5OS, DPEP1, SYCN, TBX22, PRND, H2AC1, GATA4, SERPINA5, CST9L, PHF24, KIAA1210, TKTL1, OOSP2, EPPIN-WFDC6, DCAF8L2,
TMEM229A, RTL9, BOD1L2, SMCP, HSD17B3, TKTL2, MMD2, APOA1, AKAP4, CLEC12B, DDX4, SUSD3, HDGFL1, FAM236A, SNX33P1, SPATA8, DHH, DCAF12L1, DMRT1, TCEAL6, TUBA3C, HSF5, ACTL7B, LAMC3, SUPT20HL2,
H3-4, WFDC6, PTGDS, H2BC2P, IRGC, ACE2, VSIG1, RNF17, H4C6, INHA, ZNRF4, ILDR2, TNP1, ACTL9, LLNLF-136C3.1, REEP1, MBNL3, SOX3, RNASE1, WT1, C16orf82, CETN1, H1-6, ACTRT2, PLXNC1,
KCNH2, MYO7A, SLC52A3, FBLN2, SOHLH1, CHST3, CDH23, CT47A1, DCAF4L2, ISYNA1, PASD1, UTF1, WIPF3, CAND2, TCEAL5, GPRC5B, GLUD2, MRO, CHODL, C18orf63, LUZP4, CCDC42, ZNF536, SPOCK2, CHPF,
CSDC2, ANKRD7, MAGEB16, NDRG4, SERPINF1, ZNF516, PRPS2, KEL, MAGEB3, TMX4, NUDT10, ZNF444P1, ERBB4, ACTL7A, DCAF12L2, CPNE5, CT47A6, ANKRD63, JCAD, CILP, DPEP3, ANHX, STAR, F10, MAGEB4,
CITED1, DCAF4L1, PIWIL2, ENG, ZPBP, RASL12, REG3G, PLCD1, CST3, GAS7, ADCY5, DAZL, FBXO21, ADAD1, PHF7, GPC5, AFF2, TAF7L, GSTA2, FAM133A, NPTX2, CLDN11, GSC2, DUSP15, PLK5,
TRIM71, OBSL1, LELP1, GATM, GAS6, SMOC1, VWF, HCN4, TCP11, WNK3, SLC7A4, RASSF2, WFS1, SPO11, LYZL1, FBXO47, CLU, PHYHIP, ANKS1A, AQP5, HS6ST1, TIMP2, CFD, SLC45A4, OSR2,
ZBTB7C, KCNK13, RP11-1212A22.1, LAMA2, CACNA1H, SORT1, PLAAT5, SLC22A17, ZNF711, KRT1, PLP1, NOVA2, CMTM2, MED15P4, PTCH1, LTBP4, MCF2, ZNF541, SLC44A2, SLC27A6, C19orf84, TRPS1, PLPP7, PSAPL1, RP5-862P8.2,
AARD, RBMXL3, DLK1, LYZL6, PGK2, GSN, AMH, FRMPD1, NR6A1, SEPTIN6, FOXO4, ALDH1A1, SOD3, KANK2, TIMP3, CPAMD8, FLNA, GDF10, PNMA8B, CDC42EP4, SMIM10, TSHZ1, PAK6, ENTHD1, MARK2P17,
TPST2, CYP26B1, CD300LG, IGSF11, TGM4, CYP11A1, CBX7, ADGRA2, RP11-143H17.1, ARHGAP20, CELSR2, EMILIN1, SUN2, KIF2B, IGFBP6, PPP1R2C, TMEM130, RP11-958N24.1, MYO9B, H2AC2P, PIP5K1C, ZBTB47, JAM3, SHROOM2, LL0XNC01-16G2.1,
SEMA6C, FXYD6, HDAC5, PDGFRB, TNS1, PKD1, GPC1, FXYD1, SYNGR1, CFAP46, FAM53B, LIMS2, SNED1, ROR2, SCAP, GSTA1, LAMB2, CNN1, SPMIP9, ANKRD30BL, TNS2, CMTR1, WHRN, CYB5R3, PLD3,
SLC30A3, JAM2, MAGEB2, MRGPRF, PIWIL1, MMP15, COL18A1, SBF1, SMR3B, ITGA9, MROH8, AC005336.5, GRIK5, STAT5B, JPH2, ESPN, CTC-559E9.9, AP2A1, ACTA2, EPHA4, LRRC24, SYNE2, GNG7, CTC-559E9.12, DCTN1
